Curated Gene Ontology annotations of one organism
Evidence codes: EXP inferred from experiment; IDA direct assay; ISS sequence or structural similarity; NAS non-traceable author statement

2,4-dichlorophenol 6-monooxygenase activity (molecular function, GO:0018666)
- tfdB (2,4-dichlorophenol 6-monooxygenase): enables, NAS PMID:2185214

3-(hydroxyamino)phenol mutase activity (molecular function, GO:0034022)
- Reut_A2057 (3-hydroxylaminophenol mutase): enables, IDA PMID:10049374

4-carboxymethyl-4-methylbutenolide mutase activity (molecular function, GO:0047469)
- mmlI (4-carboxymethyl-4-methylbutenolide mutase): enables, EXP PMID:2241929; enables, EXP PMID:9461415

arylformamidase activity (molecular function, GO:0004061)
- kynB (Kynurenine formamidase): enables, ISS

transaldolase activity (molecular function, GO:0004801)
- tal (Transaldolase): enables, ISS

2,4-dichlorophenoxyacetic acid catabolic process (biological process, GO:0046300)
- tfdB: involved in, NAS PMID:2185214

3-chlorocatechol catabolic process (biological process, GO:1901168)
- tfdFI (Maleylacetate reductase 1): involved in, IDA PMID:12107121
- tfdDII (Mandelate racemase/muconate lactonizing enzyme C-terminal domain-containing protein): involved in, IDA PMID:12107121
- tfdFII (Maleylacetate reductase 2): involved in, IDA PMID:12107121

L-tryptophan catabolic process (biological process, GO:0006569)
- kynB: involved in, ISS

benzene-containing compound metabolic process (biological process, GO:0042537)
- Reut_A2057: involved in, IDA PMID:10049374

Organism: Cupriavidus pinatubonensis JMP134
